# positive regulation of T cell differentiation in thymus (GO:0033089)

Organism: Homo sapiens
Source: miEAA, GO Annotations indirect mature

microRNAs (115):
- hsa-miR-1-3p
- hsa-miR-1224-5p
- hsa-miR-1289
- hsa-miR-1292-3p
- hsa-miR-1471
- hsa-miR-147a
- hsa-miR-185-3p
- hsa-miR-1910-3p
- hsa-miR-1913
- hsa-miR-218-5p
- hsa-miR-223-5p
- hsa-miR-2681-3p
- hsa-miR-2682-5p
- hsa-miR-26b-5p
- hsa-miR-297
- hsa-miR-29a-3p
- hsa-miR-29b-3p
- hsa-miR-29c-3p
- hsa-miR-31-5p
- hsa-miR-3150b-3p
- hsa-miR-3151-5p
- hsa-miR-3159
- hsa-miR-3170
- hsa-miR-3191-5p
- hsa-miR-3198
- hsa-miR-324-3p
- hsa-miR-326
- hsa-miR-330-5p
- hsa-miR-335-5p
- hsa-miR-342-3p
- hsa-miR-342-5p
- hsa-miR-34b-5p
- hsa-miR-3650
- hsa-miR-378j
- hsa-miR-3915
- hsa-miR-4260
- hsa-miR-4283
- hsa-miR-4294
- hsa-miR-4309
- hsa-miR-431-5p
- hsa-miR-4313
- hsa-miR-4423-3p
- hsa-miR-4433b-3p
- hsa-miR-4455
- hsa-miR-4464
- hsa-miR-4489
- hsa-miR-449c-5p
- hsa-miR-450a-2-3p
- hsa-miR-4643
- hsa-miR-4651
- hsa-miR-466
- hsa-miR-4664-5p
- hsa-miR-4675
- hsa-miR-4687-3p
- hsa-miR-4689
- hsa-miR-4711-3p
- hsa-miR-4741
- hsa-miR-4748
- hsa-miR-4751
- hsa-miR-4764-5p
- hsa-miR-4781-3p
- hsa-miR-4782-5p
- hsa-miR-4784
- hsa-miR-4789-3p
- hsa-miR-4796-5p
- hsa-miR-5004-5p
- hsa-miR-518c-5p
- hsa-miR-526b-5p
- hsa-miR-541-3p
- hsa-miR-548az-5p
- hsa-miR-548t-5p
- hsa-miR-551b-5p
- hsa-miR-5572
- hsa-miR-567
- hsa-miR-5692a
- hsa-miR-5706
- hsa-miR-574-5p
- hsa-miR-589-3p
- hsa-miR-593-3p
- hsa-miR-595
- hsa-miR-6071
- hsa-miR-608
- hsa-miR-6511a-5p
- hsa-miR-654-5p
- hsa-miR-6737-5p
- hsa-miR-6740-5p
- hsa-miR-6747-5p
- hsa-miR-6756-5p
- hsa-miR-6764-3p
- hsa-miR-6766-5p
- hsa-miR-6769a-5p
- hsa-miR-6769b-5p
- hsa-miR-6782-5p
- hsa-miR-6793-3p
- hsa-miR-6808-5p
- hsa-miR-6812-5p
- hsa-miR-6818-3p
- hsa-miR-6818-5p
- hsa-miR-6819-5p
- hsa-miR-6824-3p
- hsa-miR-6828-3p
- hsa-miR-6839-5p
- hsa-miR-6855-5p
- hsa-miR-6858-5p
- hsa-miR-6867-5p
- hsa-miR-6882-3p
- hsa-miR-6887-3p
- hsa-miR-6893-5p
- hsa-miR-7108-3p
- hsa-miR-8063
- hsa-miR-924
- hsa-miR-92a-2-5p
- hsa-miR-940
- hsa-miR-95-5p
- hsa-miR-96-3p
